# inositol tetrakisphosphate 3-kinase activity (GO:0000824)

Organism: Mus musculus
Source: miEAA, GO Annotations indirect mature

microRNAs (1):
mmu-miR-340-5p
